# prostaglandin D receptor activity

Organism: Sus scrofa
Source: Gene Ontology annotations
Aspect: molecular function
Evidence codes: IBA biological aspect of ancestor; IEA electronic annotation

Combining with prostaglandin D (PGD(2)) to initiate a change in cell activity.

Genes annotated directly (2):
- PTGDR (prostaglandin D2 receptor): enables, IEA; IBA
- PTGDR2 (prostaglandin D2 receptor 2): enables, IEA

Identifier: GO:0004956
Synonyms: PGD(2) receptor activity
Parent terms: is a prostaglandin receptor activity
